Set: DJP1
Species: Saccharomyces cerevisiae
Database: Enrichr library PPI Hub Proteins
Set type: proteins that physically interact with the named protein or belong to its complex
Resource: http://amp.pharm.mssm.edu/X2K

Genes (165):
AAP1, ADH4, ADH7, ADY3, AFG2, AFG3, AHP1, AIM10, AIM23, ALD6, ALY2, APD1, ARG4, ASR1, ATG3, BAT1, BPH1, BUD27, CBR1, CCP1, CCR4, CCZ1, CDC34, CHC1, CHS3,
CIT2, CYS3, DBP2, DBP5, DIA2, DOP1, DPH1, DPH2, ECM16, ECM29, ELP4, ESC1, FAR3, FMP40, GCN3, GCY1, GPP1, GUF1, HAL1, HAT1, HCA4, HHT1, HIR2, HMO1, HNT3,
HTA2, HTB1, HTB2, HTZ1, ILS1, ILV5, IML1, INP51, IRE1, ITC1, IWR1, KSP1, KTI11, LIA1, LTE1, MAK31, MCM3, MEC1, MGR1, MLH2, MLP1, MMS1, MPP10, MVP1, MYO2,
NAM2, NDT80, NIP100, NOC2, NTH1, OKP1, OSM1, OXP1, PCL9, PET123, PFK2, PFK26, PHO23, PIL1, POG1, PRP8, PSA1, PSF3, PUS1, PYK2, QCR7, RAD50, RCO1, RCY1, RDS2,
RET1, RFA1, RFC1, RGA2, ROM2, RPB2, RPC31, RPL12A, RPL22B, RPN1, RPN10, RPN2, RPN6, RPP2A, RPT6, RRP5, RSC58, RTN2, RTS3, RTT103, SEM1, SET2, SGS1, SHP1, SIN3,
SKG3, SKI2, SLD5, SMC1, SMC3, SMX3, SNF4, SNT1, SPC97, SPT6, SRP72, SRS2, SSA1, SSA2, SSB1, SSE1, SSN8, STH1, SWH1, SWI4, SWR1, SXM1, TAL1, TAZ1, TDH3,
TEF1, TIF4632, TIM11, TOP1, TPS1, TRL1, TUF1, UBA1, UBP9, URA2, USO1, VAC14, WHI2, YEL1, YSH1
